Testicular dysgenesis
Homo sapiens, DisGeNET, all sources

UMLS: C0302885
Class: Congenital Abnormality

Score 0.1 to 0.3 (11):
NR5A1, DMRT1, NR0B1, GATA4, MAP3K1, SOX9, SRY, TSPYL1, WT1, DHH, CBX2

Score below 0.1, mostly text-mined (2):
AMH IGF1
